Organism: Homo sapiens
Source: Probes & Drugs

Targets (8):
- HDAC1 (histone deacetylase 1): biochemical pActivity 6.2
- HDAC2 (histone deacetylase 2): biochemical pActivity 5.75
- HDAC3 (histone deacetylase 3): biochemical pActivity 6.16
- HDAC4 (histone deacetylase 4): biochemical pActivity 4.66
- HDAC5 (histone deacetylase 5): biochemical pActivity 4.74
- HDAC6 (histone deacetylase 6): biochemical pActivity 7.52
- HDAC7 (histone deacetylase 7): biochemical pActivity 4.9
- HDAC8 (histone deacetylase 8): biochemical pActivity 5.96

Compound: BRD 9757
